DisGeNET Gene-Disease Associations
Organism: Homo sapiens
Source: Harmonizome
Gene-disease associations sourced from curated repositories, GWAS catalogues, animal models and the scientific literature

FREM1 (9P Partial Monosomy Syndrome)
GPHN, MOCS1, MOCS2 (Molybdenum Cofactor Deficiency; Absence of molybdenum cofactor(2-), a cofactor for enzymes including sulfite oxidase, xanthine oxidoreductase, and aldehyde oxidase. (Human Phenotype Ontology, HP_0003570))
FKBP5, SLC6A4 (Chronic Post-Traumatic Stress Disorder)
NCAPG2, PPP1R2C (Congenital Epiblepharon)
DLK1, FOXO1 (Skeletal Muscle Neoplasm)
MECP2 (Abnormality Of The Fingertips)
FGFR2, RAB18, TBC1D20 (Acrocephalopolysyndactyly)
CSF3, PTH, SST (Functioning Endocrine Neoplasm)
VWF (Partial Stenosis)
NOTCH1 (Post Stroke Seizure)
FGFR3 (Catshl Syndrome)
AR (Gonadal Neoplasm; A tumor (abnormal growth of tissue) of a gonad. (Human Phenotype Ontology, HP_0010785))
IL6 (Localized Castleman Disease)
SLC9A6 (Carbuncle/Furuncle)
ABCB4, DCD, JAG1, POGLUT1, SLC4A2, TNFSF10 (Cholangiopathy)
ACP1, MGAM, SI (Acrokeratoelastoidosis Of Costa)
ADRB2, OPRM1 (Hiv-1-Associated Cognitive Motor Complex)
ACVR2B, CFC1, CFC1B (Vah, Autosomal Recessive)
NOD2, PER2 (Small Bowel Obstruction)
CD34, PLAU, PLG, PRAP1, THBS1, VCL (Quebec Platelet Disorder; Quebec platelet syndrome (QPS) is a platelet granule disorder characterized by moderate to severe bleeding after trauma, surgery or obstetric interventions, frequent ecchymoses, mucocutaneous bleeding and muscle and joint bleeds. (Orphanet Rare Disease Ontology, Orphanet_220436))
TRIM36 (Aprosencephaly)
C9orf72 (Multiple System Atrophy, Cerebellar Variant)
TBATA (Re-Entrant Atrial Tachycardia)
STAMBP (Cdags Syndrome)
ARSA, GPX3, VWF (Platelet Aggregation, Spontaneous)
C19orf12, OPA1 (Behr Syndrome)
C3 (Complement Component 3 Deficiency, Autosomal Recessive)
CEACAM5 (Benign Neoplasm Of Colon)
IGF1 (Sciatic Nerve Inflammation)
ADNP, CTNNB1, PACS1, TUBB2B (Abnormal Temper Tantrums)
